transmembrane receptor protein tyrosine kinase activity
Sus scrofa, Gene Ontology annotations

Combining with a signal and transmitting the signal from one side of the membrane to the other to initiate a change in cell activity by catalysis of the reaction: ATP + a protein-L-tyrosine = ADP + a protein-L-tyrosine phosphate.

Identifier: GO:0004714
Parent terms: is a protein tyrosine kinase activity; is a transmembrane receptor protein kinase activity
Child terms with annotated genes: ephrin receptor activity (14); epidermal growth factor receptor activity (3); fibroblast growth factor receptor activity (5); hepatocyte growth factor receptor activity (1); insulin receptor activity (2); insulin-like growth factor receptor activity (1); macrophage colony-stimulating factor receptor activity (1); platelet-derived growth factor receptor activity (3); vascular endothelial growth factor receptor activity (6); placental growth factor receptor activity (1); protein tyrosine kinase collagen receptor activity (2); brain-derived neurotrophic factor receptor activity (1)
Aspect: molecular function
Evidence codes: IBA biological aspect of ancestor; IEA electronic annotation; ISS sequence or structural similarity

Genes annotated directly (2):
- KIT (KIT proto-oncogene, receptor tyrosine kinase): enables, IEA; IBA; ISS
- ROR2 (receptor tyrosine kinase like orphan receptor 2): enables, IBA

Genes annotated directly: enables, IEA (27):
- NTRK2 (neurotrophic receptor tyrosine kinase 2)
- INSR (insulin receptor)
- EPHA6 (EPH receptor A6)
- FGFR3 (fibroblast growth factor receptor 3)
- KDR (kinase insert domain receptor)
- CSF1R (colony stimulating factor 1 receptor)
- EPHB3 (EPH receptor B3)
- EPHB2 (EPH receptor B2)
- EPHA7 (EPH receptor A7)
- EPHA4 (EPH receptor A4)
- EPHA3 (EPH receptor A3)
- EPHB1 (EPH receptor B1)
- DDR2 (discoidin domain receptor tyrosine kinase 2)
- MPZ (myelin protein zero)
- FGFR4 (fibroblast growth factor receptor 4)
- EPHA5 (EPH receptor A5)
- INSRR (insulin receptor related receptor)
- FLT4 (fms related receptor tyrosine kinase 4)
- FGFR1 (fibroblast growth factor receptor 1)
- IGF1R (insulin like growth factor 1 receptor)
- MET (MET proto-oncogene, receptor tyrosine kinase)
- ERBB3 (erb-b2 receptor tyrosine kinase 3)
- DDR1 (discoidin domain receptor tyrosine kinase 1)
- FGFR2 (fibroblast growth factor receptor 2)
- PDGFRA (platelet derived growth factor receptor alpha)
- FLT1 (fms related receptor tyrosine kinase 1)
- PDGFRB (platelet derived growth factor receptor beta)

Genes annotated directly: enables, IEA; IBA (20):
NTRK3, FLT3, EPHA8, MST1R, NTRK1, MUSK, TIE1, EPHB4, EGFR, EPHA2, A0A5G2RBJ3, MERTK, TEK, EPHA1, ROS1, RET, ERBB4, TYRO3, AXL, ERBB2

Shown not to apply (2):
- ROR1 (receptor tyrosine kinase like orphan receptor 1): enables, IBA
- RYK (receptor like tyrosine kinase): enables, IBA

Further genes annotated to more specific terms (7):
- EFEMP1 (EGF containing fibulin extracellular matrix protein 1)
- EPHA10 (EPH receptor A10)
- EPHB6 (EPH receptor B6)
- FGFRL1 (fibroblast growth factor receptor like 1)
- NRP1 (neuropilin 1)
- NRP2 (neuropilin 2)
- PDGFRL (platelet derived growth factor receptor like)
